Gene list: calcium ion import into cytosol
Species: Homo sapiens
Database: Harmonizome dataset GO Biological Process Annotations 2025
Description: The directed movement of calcium ion into a cytosol. (Gene Ontology, GO_1902656)
Link: http://amigo.geneontology.org/amigo/term/GO:1902656
Set type: biological process
Association: gene-biological process associations from curated gene annotations
Measurement: association by literature curation

Genes (28):
ATP2B4, CACNA1A, CACNA1B, CACNA1C, CACNA1D, CACNA1E, CACNA1F, CACNA1G, CACNA1H, CACNA1S, CACNA2D1, ENTHD1, MS4A1, NALF1, NALF2, SLC24A1, SLC24A4, SLC8A1, SLC8A2, SLC8A3, TRPM1, TRPM2, TRPV1, TRPV2, TRPV3,
TRPV4, TRPV5, TRPV6
